Compound: ABT-239
Species: Homo sapiens
Database: Probes & Drugs

Targets (4):
- HRH1 (histamine receptor H1): inverse agonist; biochemical pActivity 5.8
- HRH2 (histamine receptor H2): inverse agonist; biochemical pActivity 5.2
- HRH3 (histamine receptor H3): inverse agonist; biochemical pActivity 9.4; cellular pActivity 8.64
- KCNH2 (potassium voltage-gated channel subfamily H member 2): biochemical pActivity 5.8; cellular pActivity 6.4
